Organism: Homo sapiens
Source: Rat Genome Database disease ontology annotations
Evidence codes: EXP inferred from experiment; IAGP association of genotype and phenotype; IEP expression pattern

Genes annotated directly (4):
- AMN (amnion associated transmembrane protein): IAGP from ClinVar PMID:12590260; IAGP from ClinVar PMID:17576681; IAGP from ClinVar PMID:25741868; 1 more
- CBLIF (cobalamin binding intrinsic factor): IAGP PMID:15738392; IEP PMID:10435666
- CUBN (cubilin): EXP from CTD; IAGP from ClinVar; IAGP from OMIM; 11 more
- LOC126860871: IAGP from ClinVar PMID:28492532

Disease: Imerslund-Grasbeck Syndrome 1
Identifier: DOID:9006481
Synonyms: enterocyte cobalamin malabsorption; Enterocyte intrinsic factor receptor, defect of; IMERSLUND-GRASBECK SYNDROME TYPE 1; Imerslund-Gräsbeck syndrome 1; juvenile pernicious anemia due to selective intestinal malabsorption of vitamin B12, with proteinuria; megaloblastic anemia 1
Parent terms: is a Imerslund-Grasbeck Syndrome
